GO term: positive regulation of nucleocytoplasmic transport
Species: Macaca mulatta
Database: Gene Ontology annotations
Description: Any process that activates or increases the frequency, rate or extent of the directed movement of substances between the nucleus and the cytoplasm.
Identifier: GO:0046824
Synonyms: up regulation of nucleocytoplasmic transport; up-regulation of nucleocytoplasmic transport; upregulation of nucleocytoplasmic transport
Parent terms: is a positive regulation of intracellular transport; is a regulation of nucleocytoplasmic transport
Regulates: positively regulates nucleocytoplasmic transport
Child terms with annotated genes: positive regulation of protein import into nucleus (28); positive regulation of protein export from nucleus (12); positive regulation of RNA export from nucleus (3); positive regulation of ribosomal subunit export from nucleus (1)
Aspect: biological process
Evidence codes: IEA electronic annotation

Genes annotated directly (2):
- TPR (translocated promoter region, nuclear basket protein): involved in, IEA
- NEDD4 (NEDD4 E3 ubiquitin protein ligase): involved in, IEA

Further genes annotated to more specific terms (41):
BAG3 TARDBP PRP4K PIK3R2 AKT1 KHDRBS1 MAVS HYAL2 PTPN22 EMD SIRT6 HCLS1 UBR5 RIOK2 HDAC3 TGFB1 ZC3H12A MLLT6 PRKD1 CAMK1 DMAP1 CDH1 JUP ZPR1 CPSF6
XPO4 PRKCD PIK3R1 EP300 CHP2 RAPGEF3 FLNA IPO5 LEP YWHAE ECT2 TRIM28 GAS6 DHX9 RBM22 SFN
